# positive regulation of RNA splicing

Organism: Mus musculus
Source: Gene Ontology annotations
Aspect: biological process
Evidence codes: IBA biological aspect of ancestor; IDA direct assay; IEA electronic annotation; IMP mutant phenotype; ISO sequence orthology; ISS sequence or structural similarity

Any process that activates or increases the frequency, rate or extent of RNA splicing.

Genes annotated directly (12):
- Srsf5 (serine and arginine-rich splicing factor 5): involved in, ISO; IEA
- Khdrbs3 (KH domain containing, RNA binding, signal transduction associated 3): involved in, ISO
- Dyrk1a (dual-specificity tyrosine phosphorylation regulated kinase 1a): involved in, IBA; ISO
- Rbm20 (RNA binding motif protein 20): involved in, IMP PMID:22466703; IEA; ISO
- U2af2 (U2 small nuclear ribonucleoprotein auxiliary factor (U2AF) 2): involved in, ISS; ISO
- Ern1 (endoplasmic reticulum to nucleus signalling 1): involved in, IDA PMID:25164867; IEA; ISO
- Habp4 (hyaluronic acid binding protein 4): involved in, ISS; IBA; ISO
- Polr2a (polymerase (RNA) II (DNA directed) polypeptide A): involved in, ISS; ISO
- Hspa1a (heat shock protein family A (Hsp70) member 1A): involved in, ISO
- Slc38a2 (solute carrier family 38, member 2): involved in, IEA; ISO
- Srsf1 (serine and arginine-rich splicing factor 1): involved in, ISO; IEA
- Smn1 (survival motor neuron 1): acts upstream of or within, IMP PMID:22037760

Genes annotated directly: involved in, ISS; IEA; ISO (6):
- Fam120a (family with sequence similarity 120, member A)
- Hnrnpll (heterogeneous nuclear ribonucleoprotein L-like)
- Pik3r1 (phosphoinositide-3-kinase regulatory subunit 1)
- Rbm22 (RNA binding motif protein 22)
- Setx (senataxin)
- Zpr1 (ZPR1 zinc finger)

Further genes annotated to more specific terms (31):
- Celf3 (CUGBP, Elav-like family member 3)
- Celf4 (CUGBP, Elav-like family member 4)
- Clns1a (chloride channel, nucleotide-sensitive, 1A)
- Dazap1 (DAZ associated protein 1)
- Eif1 (eukaryotic translation initiation factor 1)
- Eif4a3 (eukaryotic translation initiation factor 4A3)
- Exosc10 (exosome component 10)
- Hmx2 (H6 homeobox 2)
- Hspa8 (heat shock protein family A (Hsp70) member 8)
- Lmntd2 (lamin tail domain containing 2)
- Ncbp1 (nuclear cap binding protein subunit 1)
- Nup98 (nucleoporin 98)
- Obi1 (ORC ubiquitin ligase 1)
- Prdx6 (peroxiredoxin 6)
- Prdx6b (peroxiredoxin 6B)
- Prmt5 (protein arginine N-methyltransferase 5)
- Prpf19 (pre-mRNA processing factor 19)
- Rbmxl1 (RNA binding motif protein, X-linked like-1)
- Rps6kb1 (ribosomal protein S6 kinase B1)
- Slc39a5 (solute carrier family 39 (metal ion transporter), member 5)
- Slirp (SRA stem-loop interacting RNA binding protein)
- Snrnp70 (small nuclear ribonucleoprotein 70 (U1))
- Snw1 (SNW domain containing 1)
- Thrap3 (thyroid hormone receptor associated protein 3)
- Tra2a (transformer 2 alpha)
- Tra2b (transformer 2 beta)
- Upf1 (UPF1 RNA helicase and ATPase)
- Upf3a (UPF3 regulator of nonsense transcripts homolog A (yeast))
- Upf3b (UPF3 regulator of nonsense transcripts homolog B (yeast))
- Wdr77 (WD repeat domain 77)
- Zfp64 (zinc finger protein 64)

Identifier: GO:0033120
Parent terms: is a positive regulation of gene expression; is a regulation of RNA splicing
Regulates: positively regulates RNA splicing
Child terms with annotated genes: positive regulation of mRNA splicing, via spliceosome (31)
